Phenotype: paralysed tail
Species: Xenopus tropicalis
Database: Xenbase phenotype annotations
Description: Complete loss of the ability to move tail.
Identifier: XPO:0141661
Synonyms: paralysis of tail; tail paralysis

Genes whose perturbation gives this phenotype (1):
- neurod2 (neuronal differentiation 2): CRISPR PMID:30323019
